# Chromaffin granule membrane

Organism: Homo sapiens
Source: Enrichr library Jensen COMPARTMENTS
Set type: proteins located in a subcellular compartment
Resource: http://compartments.jensenlab.org/

Genes (50):
A2ABN6, ANXA1, ANXA2, ANXA4, ANXA6, ANXA7, ATP11A, ATP12A, ATP4A, ATP6AP1, ATP6AP2, ATP6V0E1, ATP8A1, CALM1, CALM2, CALM3, CHGA, CPB1, CPE, CYB561, DBH, GNAO1, GPHN, HAND2, HSD17B4,
LAMA1, MGAM, MMD, MT-CYB, NAPA, NCS1, NELFCD, PCAT2, PCAT4, PCSK1, PCSK2, PENK, RAB3A, RAB3B, RAB3C, RAB3D, RCVRN, RPH3A, SERPINB6, SLC18A2, SRI, STXBP1, TCP1, WDTC1, XK
